mitotic sister chromatid cohesion
Gallus gallus, Gene Ontology annotations

The cell cycle process in which the sister chromatids of a replicated chromosome are joined along the entire length of the chromosome, from their formation in S phase through metaphase during a mitotic cell cycle. This cohesion cycle is critical for high fidelity chromosome transmission.

Identifier: GO:0007064
Parent terms: is a sister chromatid cohesion
Child terms with annotated genes: establishment of mitotic sister chromatid cohesion (3); maintenance of mitotic sister chromatid cohesion (2); mitotic sister chromatid cohesion, centromeric (4)
Aspect: biological process
Evidence codes: IBA biological aspect of ancestor; IEA electronic annotation; ISS sequence or structural similarity

Genes annotated directly (2):
- PDS5A (PDS5 cohesin associated factor A): involved in, IEA; IBA
- PDS5B (PDS5 cohesin associated factor B): involved in, IEA; IBA; ISS

Genes annotated directly: involved in, IBA (4):
ESCO1, SMC3, NAA50, ESCO2

Genes annotated directly: involved in, IEA (6):
CHTF8, DSCC1, GSG2, HDAC8, MAU2, POGZ

Further genes annotated to more specific terms (6):
LOC424111, NIPBL, NIPBLZ, RB1, SGO1, SGO2
